# lyase activity

Organism: Candida tropicalis MYA-3404
Source: Gene Ontology annotations
Aspect: molecular function
Evidence codes: IEA electronic annotation

Catalysis of the cleavage of C-C, C-O, C-N and other bonds by other means than by hydrolysis or oxidation, or conversely adding a group to a double bond. They differ from other enzymes in that two substrates are involved in one reaction direction, but only one in the other direction. When acting on the single substrate, a molecule is eliminated and this generates either a new double bond or a new ring.

Genes annotated directly: enables, IEA (4):
- CTRG_00533 (threonine aldolase)
- CTRG_03299 (threonine aldolase family protein)
- CTRG_03338 (threonine aldolase family protein)
- FUM12 (Fum12p)

Further genes annotated to more specific terms (59):
ABZ1, ACO1, ACO2, ADE13, ADE2, ARG4, ARO1, ARO2, CTRG_01094, CTRG_01540, CTRG_01554, CTRG_02022, CTRG_02202, CTRG_02474, CTRG_02543, CTRG_03472, CTRG_03915, CTRG_04184, CTRG_06050, CYC3, CYR1, CYS4, CYT2, DQD1, ENO1,
FBA1, FOL1, GAD1, GAL102, GLO1, HEM15, HEM2, HEM4, HIS3, ICL1, ILV1, ILV3, LEU1, LYS4, MET15, MVD, NCE103, PCK1, PDC11, PHA2, PHHB, PSD1, PSD2, RBT7, RIB3,
RNY11, SEN2, SPE1, SPE2, THR4, TRP2, TRP3, TRP5, URA3

Identifier: GO:0016829
Parent terms: is a catalytic activity
Child terms with annotated genes: protoporphyrin ferrochelatase activity (1); carbon-carbon lyase activity (23); carbon-oxygen lyase activity (24); carbon-nitrogen lyase activity (3); carbon-sulfur lyase activity (4); phosphorus-oxygen lyase activity (7)
